D-xylulokinase activity
Drosophila melanogaster, Gene Ontology annotations

Catalysis of the reaction: D-xylulose + ATP = D-xylulose 5-phosphate + ADP + H+.

Identifier: GO:0004856
Parent terms: is a phosphotransferase activity, alcohol group as acceptor; is a carbohydrate kinase activity
Aspect: molecular function
Evidence codes: IBA biological aspect of ancestor; IEA electronic annotation

Genes annotated directly (2):
- CG3534 (uncharacterized protein): enables, IEA; IBA
- CG3544 (uncharacterized protein): enables, IEA; IBA
